Organism: Homo sapiens
Source: Enrichr library ARCHS4 TFs Coexp
Set type: genes whose expression correlates most with the named gene across public RNA-seq samples
Resource: http://amp.pharm.mssm.edu/archs4

Genes (299):
ABHD17A, ACAP3, ADAM15, AGAP3, AKT1, AKT1S1, AKT2, ALYREF, ANAPC2, ANKRD52, AP1B1, AP3D1, APH1A, ARFGAP1, ARHGDIA, ATAD3A, ATAD3B, ATN1, ATP13A1, ATP13A2, ATXN2L, ATXN7L3, AXIN1, B4GALT2, BAG6,
BAX, BCAR1, BOP1, BSG, BTBD2, CAPN15, CAPNS1, CARM1, CCAR2, CCDC106, CDC34, CDC37, CDC42EP1, CDK16, CDT1, CENPB, CEP170B, CHERP, CHTF18, CIC, CLCN7, CLPTM1, CLUH, CORO1B, CPSF1,
CPTP, CSNK1E, CSNK1G2, CTB-50L17.10, CTDNEP1, DAPK3, DAZAP1, DCAF15, DDX54, DHX30, DHX37, DNM2, DOT1L, DUS1L, DVL1, E2F1, EDC4, EEF2, EIF3B, EIF3G, EIF4G1, EMD, EML3, ENTR1, EPN1,
ERF, ESRRA, FAAP100, FASTK, FBRSL1, FBXL19, FBXW5, FGFRL1, FLII, FUS, FZR1, GANAB, GATAD2A, GCN1, GIPC1, GIT1, GNB2, GSK3A, GTF3C1, GTPBP6, H1-10, H2AX, HCFC1, HDGF, HGS,
HIRA, HNRNPL, HNRNPUL1, HSF1, ILF3, INCENP, INF2, INO80E, INPPL1, INTS1, INTS11, IRAK1, IRF2BP1, JMJD8, KDM5C, KHSRP, KIAA2013, KIF1C, KLC2, KLF16, KLHL17, KMT2B, LEMD2, LLGL1, LMF2,
LMNB2, LONP1, LRFN4, LRP3, LRRC45, LZTS2, MAP2K2, MAP7D1, MEGF8, MEN1, MGAT4B, MICALL1, MLLT1, MOGS, MRPL12, MTA1, MTA2, MXD4, MYBBP1A, MYBL2, NACC1, NCLN, NCOR2, NDOR1, NELFB,
NEURL4, NIBAN2, NOC2L, NPLOC4, NUCB1, OGFR, PAQR4, PCNX3, PELP1, PES1, PFKL, PGAM5, PIEZO1, PIK3R2, PKN1, PKN3, PLEKHM2, PLXNA1, PNPLA6, POLD1, POLRMT, PPAN, PPP1R12C, PPP1R14B, PPP1R37,
PPP1R9B, PPP6R1, PRKCSH, PRMT1, PRPF19, PRR12, PRR22, PRRC2A, PSMD3, PTBP1, PTGES2, PTOV1, PTPA, PTPN23, RAB1B, RAB35, RABL6, RANGAP1, RAVER1, RBM42, RECQL4, REPIN1, REXO1, RFNG, RHOT2,
RNF126, RNF187, RNF40, RP11-958N24.1, RPL28, RPL8, RPS6KA4, RPTOR, RPUSD1, RRP1, SAPCD2, SART1, SBF1, SCAF1, SCAP, SCRIB, SCYL1, SDF4, SENP3, SETD1A, SF3A2, SGTA, SH3BP5L, SH3GL1, SH3GLB2,
SKI, SLC1A5, SLC25A10, SLC27A4, SLC2A4RG, SLC4A2, SLC52A2, SMG5, SMPD4, SNAPC4, SNRNP70, SPINDOC, SREBF2, SRF, SRM, SRRT, STK11, STK25, STRN4, STUB1, SUPT6H, SYDE1, SYMPK, SZRD1, TAOK2,
TBC1D10B, TBC1D9B, TCF3, TELO2, THOP1, TMEM250, TMEM259, TMUB1, TNPO2, TOMM40, TPRN, TRAF7, TRIM28, TRIP6, TRMT2A, TRMT61A, TTLL12, U2AF2, UBA1, UBALD1, UBE2M, UBE2S, UBTF, UPF1, USF2,
USP19, USP5, VARS1, WDR5, WDR81, WIZ, XAB2, XRCC3, YKT6, ZBTB12, ZC3H7B, ZDHHC8, ZMIZ2, ZMYND19, ZNF282, ZNF316, ZNF358, ZNF512B, ZNF598, ZNF703, ZNF768, ZNF777, ZNF787, ZNF865

Gene list: MBD3 human tf ARCHS4 coexpression
